Organism: Mus musculus
Source: Alliance of Genome Resources curated wild-type expression (part 2 of 7)
Aspect: anatomical structure

Genes expressed here, continued:
- Pde11a: (TS28, immunohistochemistry) PMID:33127481
- Mapk3: (TS22, RNA in situ) PMID:14681479
- Cd81: (TS22, RNA in situ) PMID:14681479
- Atg4c: (TS28, RNA in situ) PMID:16602821
- Dgcr6 (DiGeorge syndrome critical region gene 6): (TS28, RNA in situ) PMID:16602821; (TS28, RT-PCR) PMID:14614146
- Fzd10: (TS20, RNA in situ) PMID:19056517; (TS20, RNA in situ) PMID:17582687; 5 more
- Top2a: (TS22, RNA in situ) PMID:14681479
- Pacsin3: (TS28, RNA in situ) PMID:16602821
- Ppp1r16b: (TS28, RNA in situ) PMID:16602821
- Fcer1g (Fc receptor, IgE, high affinity I, gamma polypeptide): (TS28, RNA in situ) PMID:16602821
- Trim2: (TS28, RNA in situ) PMID:16602821; (TS27, RNA in situ) PMID:15618518; 1 more
- Adarb1: (TS28, RNA in situ) PMID:16602821
- Gucy1a1: (TS22, RNA in situ) PMID:14681479
- H2-Q6: (TS28, RT-PCR) PMID:18416856
- Gpc3: (TS26, RNA in situ) PMID:28558017
- Foxa1: (TS20, RNA in situ) PMID:8187630; (TS28, RNA in situ) PMID:16602821; 4 more
- Ceacam1: (TS28, RNA in situ) PMID:16602821
- Tmem131l: (TS22, RNA in situ) PMID:14681479; (TS22, RNA in situ) PMID:17953485
- Mpc1: (TS28, RNA in situ) PMID:16602821
- Sp8: (TS20, RNA in situ) PMID:14526104
- Adgrl1: (TS28, RNA in situ) PMID:16602821
- Raly: (TS27, RNA in situ) PMID:16033648
- Astn2: (TS28, RNA in situ) PMID:16602821; (TS26, RNA in situ) PMID:28558017
- Ldha: (TS22, RNA in situ) PMID:14681479
- Exosc8: (TS28, knock-in reporter) PMID:24194600
- Cln6: (TS28, RNA in situ) PMID:16602821
- Pafah1b1 (platelet-activating factor acetylhydrolase, isoform 1b, subunit 1): (TS25, RNA in situ) PMID:22522921; (TS28, RNA in situ) PMID:22522921; 3 more
- Pfkp: (TS22, RNA in situ) PMID:17626619; (TS22, RNA in situ) PMID:14681479
- Elmo3: (TS28, RNA in situ) PMID:31521773; (TS28, RNA in situ) PMID:16602821; 1 more
- Pja1: (TS21, RNA in situ) PMID:15618518
- Ccr9: (TS28, RNA in situ) PMID:16602821
- Bmerb1: (TS27, RNA in situ) PMID:25099998; (TS20, RNA in situ) PMID:25099998; 1 more
- Pcp2: (TS28, RNA in situ) PMID:16602821
- Chdh: (TS22, RNA in situ) PMID:14681479
- Cdk5: (TS23, RNA in situ) PMID:8090221; (TS22, RNA in situ) PMID:14681479; 1 more
- Notch3: (TS28, RNA in situ) PMID:16602821; (TS22, RNA in situ) PMID:14681479
- Auts2: (TS22, RNA in situ) PMID:19948250; (TS22, RNA in situ) PMID:14681479
- Tph1: (TS28, RNA in situ) PMID:16602821
- Napa: (TS28, RNA in situ) PMID:16602821
- Vcan: (TS28, RNA in situ) PMID:16602821
- Shh: (TS20, RNA in situ) PMID:9152005; (TS22, RNA in situ) PMID:14681479; 1 more
- Dmd: (TS21, RNA in situ) PMID:1429837
- Nkx2-4: (TS22, RNA in situ) PMID:14681479
- Smarce1: (TS27, RNA in situ) PMID:15618518; (TS21, RNA in situ) PMID:15618518
- Zdhhc2: (TS28, RNA in situ) PMID:21862448; (TS21, RNA in situ) PMID:15618518; 1 more
- Nexmif: (TS22, RNA in situ) PMID:22531377; (TS20, RNA in situ) PMID:19524067
- Epcip: (TS22, RNA in situ) PMID:14681479
- Thumpd3: (TS27, RNA in situ) PMID:16033648
- Taf15: (TS27, RNA in situ) PMID:16033648
- Ndufb8 (NADH:ubiquinone oxidoreductase subunit B8): (TS22, RNA in situ) PMID:14681479
- Adcy5: (TS28, RNA in situ) PMID:16615126; (TS22, RNA in situ) PMID:14681479
- Snx15: (TS28, knock-in reporter) PMID:24194600
- Igdcc3: (TS28, RNA in situ) PMID:16602821
- Homer3: (TS22, RNA in situ) PMID:32070057; (TS22, immunohistochemistry) PMID:32070057
- Col2a1 (collagen, type II, alpha 1): (TS22, RNA in situ) PMID:1879363
- Tbc1d17: (TS28, RNA in situ) PMID:16602821
- Setd6: (TS28, knock-in reporter) PMID:24194600
- Fam171b: (TS28, RNA in situ) PMID:16602821
- Got1: (TS22, RNA in situ) PMID:14681479
- Zfp516: (TS22, RNA in situ) PMID:14681479
- H2-M2: (TS28, RT-PCR) PMID:18416856
- Cyp4v3 (cytochrome P450, family 4, subfamily v, polypeptide 3): (TS28, RNA in situ) PMID:16602821
- Fubp1: (TS27, RNA in situ) PMID:16033648; (TS28, RNA in situ) PMID:16602821
- Ebf3: (TS21, RNA in situ) PMID:15618518; (TS21, RNA in situ) PMID:9389446; 1 more
- Bclaf3: (TS28, RNA in situ) PMID:16602821
- Kdm4a: (TS21, RNA in situ) PMID:15618518
- Rbmx: (TS27, RNA in situ) PMID:16033648
- Cep295nl: (TS28, RT-PCR) PMID:16985004
- Hsd17b11: (TS28, knock-in reporter) PMID:24194600
- Trim13: (TS27, RNA in situ) PMID:15618518
- Hnrnpab: (TS27, RNA in situ) PMID:16033648; (TS28, RNA in situ) PMID:16602821
- Dhcr24 (24-dehydrocholesterol reductase): (TS22, RNA in situ) PMID:14681479; (TS28, RNA in situ) PMID:16602821
- Trerf1 (transcriptional regulating factor 1): (TS28, RNA in situ) PMID:12556907
- Cd86: (TS28, RNA in situ) PMID:16602821
- Pde2a: (TS22, RNA in situ) PMID:14681479
- Adcy7: (TS28, RNA in situ) PMID:16615126; (TS22, RNA in situ) PMID:14681479
- Atg7: (TS28, RNA in situ) PMID:16602821
- Dnm2: (TS28, RNA in situ) PMID:16602821
- Nos3 (nitric oxide synthase 3, endothelial cell): (TS22, RNA in situ) PMID:14681479
- Mbd1: (TS28, RNA in situ) PMID:16602821
- Mtf1: (TS28, knock-in reporter) PMID:24194600
- Srgap3: (TS21, RNA in situ) PMID:19137586; (TS28, RNA in situ) PMID:16602821; 2 more
- Prmt3: (TS27, RNA in situ) PMID:16033648; (TS28, RNA in situ) PMID:16602821
- Slc6a11: (TS28, knock-in reporter); (TS23, RNA in situ) PMID:21267068
- Zcchc14: (TS21, RNA in situ) PMID:15618518
- Grm7: (TS28, knock-in reporter)
- Hand1: (TS22, RNA in situ) PMID:14681479
- Ube2o: (TS28, knock-in reporter) PMID:24194600
- Bbs7: (TS28, RNA in situ) PMID:16602821; (TS28, knock-in reporter) PMID:24194600
- Rasgrf1: (TS28, RNA in situ) PMID:16602821; (TS22, RNA in situ) PMID:14681479; 1 more
- Ccnd3: (TS28, RNA in situ) PMID:16602821
- Gnpnat1: (TS22, RNA in situ) PMID:14681479
- Boc: (TS28, RNA in situ) PMID:16602821
- Sall2: (TS28, RNA in situ) PMID:16602821; (TS27, RNA in situ) PMID:15618518; 1 more
- Sez6 (seizure related gene 6): (TS21, RNA in situ) PMID:12351182; (TS28, RNA in situ) PMID:16602821; 1 more
- Mecp2: (TS28, immunohistochemistry) PMID:11809720; (TS28, western) PMID:18701457; 10 more
- Tube1: (TS28, RNA in situ) PMID:16602821
- Kantr: (TS28, knock-in reporter) PMID:26034286
- Stat3: (TS21, RNA in situ) PMID:15618518
- Cdk5rap2: (TS28, RNA in situ) PMID:16602821
- Ywhah: (TS22, RNA in situ) PMID:14681479; (TS28, RNA in situ) PMID:16602821
- Actl6a: (TS28, RNA in situ) PMID:16602821
- Slc1a6: (TS28, RNA in situ) PMID:16602821
- Fars2: (TS22, RNA in situ) PMID:14681479
- Grn: (TS28, knock-in reporter) PMID:20737593; (TS28, immunohistochemistry) PMID:20737593
- Slc25a22: (TS22, RNA in situ) PMID:14681479; (TS23, RNA in situ) PMID:21267068
- Rab18: (TS28, RNA in situ) PMID:16602821
- Tkt: (TS22, RNA in situ) PMID:14681479
- Crkl: (TS28, RT-PCR) PMID:14614146; (TS28, RNA in situ) PMID:16602821
- Parva (parvin, alpha): (TS22, RNA in situ) PMID:14681479
- St18: (TS20, RNA in situ) PMID:24214099; (TS21, RNA in situ) PMID:24214099
- Nkain4: (TS28, RNA in situ) PMID:16602821; (TS22, RNA in situ) PMID:14681479
- Chrm2: (TS28, RNA in situ) PMID:16602821
- Akt1 (Akt serine/threonine kinase 1): (TS28, RNA in situ) PMID:16602821; (TS28, RNA in situ) PMID:9620559; 1 more
- Mpdz: (TS28, RNA in situ) PMID:16602821
- Mir135a-1: (TS27, RNA in situ) PMID:30578296; (TS28, RT-PCR) PMID:30578296
- Gle1: (TS27, RNA in situ) PMID:16033648
- Csnk1d: (TS23, RNA in situ) PMID:21267068; (TS28, RNA in situ) PMID:16602821
- Mbd5: (TS28, knock-in reporter) PMID:25001218
- Syt13: (TS22, RNA in situ) PMID:14681479; (TS22, RNA in situ) PMID:30635555
- Hsd17b4: (TS22, RNA in situ) PMID:14681479
- Epha10 (Eph receptor A10): (TS26, RNA in situ) PMID:28558017
- Eno3: (TS22, RNA in situ) PMID:14681479
- Kctd13: (TS28, RNA in situ) PMID:16602821
- Tgfb2: (TS28, RNA in situ) PMID:16602821; (TS26, RNA in situ) PMID:28558017
- Gria2: (TS28, RNA in situ) PMID:16602821
- Manf: (TS28, immunohistochemistry) PMID:18718866; (TS28, RT-PCR) PMID:18718866; 2 more
- Dio3: (TS28, northern) PMID:25232934
- Rbm11: (TS27, RNA in situ) PMID:16033648
- Tacc2: (TS27, RNA in situ) PMID:15618518
- Etf1 (eukaryotic translation termination factor 1): (TS28, RNA in situ) PMID:16602821
- Bcl6 (B cell leukemia/lymphoma 6): (TS28, RNA in situ) PMID:16602821
- Tnrc6a: (TS22, RNA in situ) PMID:14681479; (TS27, RNA in situ) PMID:16033648
- Otx2 (orthodenticle homeobox 2): (TS20, RNA in situ) PMID:8951061; (TS20, RNA in situ) PMID:8101484; 7 more
- Asic4: (TS23, RNA in situ) PMID:21267068
- Dcn: (TS28, RNA in situ) PMID:16602821
- Cybrd1: (TS28, RNA in situ) PMID:16602821
- Acot4: (TS22, RNA in situ) PMID:14681479
- Artn (artemin): (TS28, RNA in situ) PMID:16602821
- Plcg1: (TS23, RNA in situ) PMID:21267068
- Nme2: (TS22, RNA in situ) PMID:14681479
- Csmd3: (TS28, RNA in situ) PMID:21862448; (TS25, RNA in situ) PMID:21862448
- Hsd11b2 (hydroxysteroid 11-beta dehydrogenase 2): (TS22, RNA in situ) PMID:14681479
- Uqcrc1: (TS22, RNA in situ) PMID:14681479
- Mybbp1a: (TS22, RNA in situ) PMID:14681479
- Baalc: (TS28, RNA in situ) PMID:16602821
- Rad21: (TS22, RNA in situ) PMID:14681479
- Atp6ap1: (TS22, RNA in situ) PMID:14681479
- Tsc22d1 (TSC22 domain family, member 1): (TS22, RNA in situ) PMID:14681479
- Acat2: (TS22, RNA in situ) PMID:14681479
- Acsm2: (TS28, knock-in reporter) PMID:24194600
- Ccne1 (cyclin E1): (TS28, immunohistochemistry) PMID:20863901
- Slco3a1: (TS23, RNA in situ) PMID:21267068
- Cdca7: (TS22, RNA in situ) PMID:14681479
- H2-Q10: (TS28, RT-PCR) PMID:18416856
- Dlx1: (TS23, RNA in situ) PMID:1363370; (TS20, RNA in situ) PMID:7687285; 22 more
- Hk1: (TS22, RNA in situ) PMID:14681479
- Atp5pf: (TS22, RNA in situ) PMID:14681479
- Ehmt2: (TS22, RNA in situ) PMID:14681479
- Hace1: (TS28, RNA in situ) PMID:16602821
- Foxj2: (TS28, RNA in situ) PMID:16602821; (TS22, RNA in situ) PMID:14681479
- Dlx3: (TS22, RNA in situ) PMID:14681479; (TS28, RNA in situ) PMID:16602821
- Camk2d: (TS28, RNA in situ) PMID:16602821
- Dnajb5 (DnaJ heat shock protein family (Hsp40) member B5): (TS23, RNA in situ) PMID:21267068
- Tgm2: (TS28, RT-PCR) PMID:15857675; (TS26, RT-PCR) PMID:15857675
- Cited1: (TS27, RNA in situ) PMID:15618518; (TS21, RNA in situ) PMID:15618518; 1 more
- Casp12: (TS28, knock-in reporter)
- Flt3: (TS28, northern) PMID:7917833; (TS26, RNA in situ) PMID:28558017; 1 more
- Esrp1: (TS27, RNA in situ) PMID:16033648
- Hspb1: (TS28, knock-in reporter) PMID:24194600
- Rbmxl2: (TS27, RNA in situ) PMID:16033648
- Tmem9: (TS28, RNA in situ) PMID:16602821
- Vstm5: (TS28, RT-PCR) PMID:27683913
- Klf6 (Kruppel-like transcription factor 6): (TS21, RNA in situ) PMID:15618518; (TS27, RNA in situ) PMID:15618518
- Invs: (TS23, RNA in situ) PMID:21267068
- Rnf14: (TS21, RNA in situ) PMID:15618518
- Slc17a8: (TS23, RNA in situ) PMID:21267068
- Fitm2: (TS28, knock-in reporter) PMID:24194600
- Spock3: (TS28, RNA in situ) PMID:16602821
- Rbm18: (TS27, RNA in situ) PMID:16033648
- Zfp334 (zinc finger protein 334): (TS28, knock-in reporter) PMID:24194600
- Smu1: (TS28, RNA in situ) PMID:16602821
- Lancl1: (TS22, RNA in situ) PMID:14681479
- Fgf11 (fibroblast growth factor 11): (TS22, RNA in situ) PMID:14681479; (TS28, RNA in situ) PMID:16602821
- Ryr2 (ryanodine receptor 2, cardiac): (TS28, RNA in situ) PMID:10788707
- Cemip: (TS28, RNA in situ) PMID:16602821
- Kndc1: (TS28, RNA in situ) PMID:17984326
- Ak2 (adenylate kinase 2): (TS22, RNA in situ) PMID:14681479
- Stradb: (TS28, RNA in situ) PMID:16602821
- Lmf1: (TS26, RT-PCR) PMID:25302068
- Cmtr1: (TS27, RNA in situ) PMID:16033648
- Ptbp2: (TS22, RNA in situ) PMID:14681479; (TS27, RNA in situ) PMID:16033648
- Phgdh: (TS22, RNA in situ) PMID:14681479
- Sufu: (TS28, RNA in situ) PMID:16602821
- Cmtm5: (TS28, RNA in situ) PMID:16602821
- Hk2: (TS22, RNA in situ) PMID:14681479
- Cops6: (TS27, RNA in situ) PMID:15618518
- Cbfa2t3: (TS23, RNA in situ) PMID:19618476; (TS28, RNA in situ) PMID:16602821
- Aph1a: (TS28, RNA in situ) PMID:16602821
- Pspc1: (TS27, RNA in situ) PMID:16033648
- Foxo3: (TS28, knock-in reporter) PMID:24194600; (TS28, RNA in situ) PMID:16602821
- Rspo2: (TS23, RNA in situ) PMID:17035101
- Adrb2: (TS28, RNA in situ) PMID:16602821
- Mxi1: (TS21, RNA in situ) PMID:15618518
- Neurod4: (TS22, RNA in situ) PMID:17953485; (TS22, RNA in situ) PMID:14681479; 2 more
- Mbd3: (TS28, RNA in situ) PMID:16602821
- Mex3a: (TS27, RNA in situ) PMID:16033648
- Arvcf: (TS28, RT-PCR) PMID:14614146; (TS28, RNA in situ) PMID:16602821
- Slc16a14: (TS23, RNA in situ) PMID:21267068; (TS22, RNA in situ) PMID:14681479
- Dvl3: (TS23, RNA in situ) PMID:21267068; (TS25, RNA in situ) PMID:16487141
- Hacd3: (TS28, RNA in situ) PMID:16602821
- Etv6: (TS28, RNA in situ) PMID:16602821; (TS22, RNA in situ) PMID:14681479
- Rer1: (TS28, knock-in reporter) PMID:24194600
- Thrsp: (TS28, RNA in situ) PMID:16602821
- Cadps: (TS28, RNA in situ) PMID:16602821; (TS24, immunohistochemistry) PMID:16506193
- Tcf7: (TS21, RNA in situ) PMID:15618518; (TS27, RNA in situ) PMID:15618518; 2 more
- Frzb: (TS23, RNA in situ) PMID:21267068; (TS22, RNA in situ) PMID:14681479
- Nnat: (TS28, RNA in situ) PMID:16602821
- Bpifa2: (TS28, RNA in situ) PMID:16602821
- Ptch2: (TS28, RNA in situ) PMID:16602821; (TS28, knock-in reporter)
- Sesn1: (TS28, knock-in reporter) PMID:24194600
- Dnal4: (TS28, RNA in situ) PMID:16602821
- Slc6a9: (TS28, knock-in reporter); (TS28, RNA in situ) PMID:16602821
- Pdlim3 (PDZ and LIM domain 3): (TS27, RNA in situ) PMID:15618518; (TS21, RNA in situ) PMID:15618518
- Arhgap11a: (TS22, RNA in situ) PMID:14681479
- Hnrnpc: (TS27, RNA in situ) PMID:16033648
- Cdca2 (cell division cycle associated 2): (TS23, RNA in situ) PMID:21267068
- Odc1: (TS28, knock-in reporter) PMID:24194600; (TS22, RNA in situ) PMID:14681479; 1 more
- Nrgn (neurogranin): (TS28, RT-PCR) PMID:20693275
- Etfa: (TS22, RNA in situ) PMID:14681479
- Suox: (TS22, RNA in situ) PMID:14681479
- Pak4 (p21 (RAC1) activated kinase 4): (TS22, RNA in situ) PMID:14681479
- Slc25a1: (TS28, RT-PCR) PMID:14614146
- Slc30a10: (TS28, RNA in situ) PMID:16602821
- Hap1: (TS25, immunohistochemistry) PMID:11971876; (TS22, RNA in situ) PMID:10713390; 2 more
- Ccr7 (C-C motif chemokine receptor 7): (TS28, RNA in situ) PMID:16602821
- Cnppd1: (TS28, knock-in reporter) PMID:24194600
- Cdh1: (TS28, RNA in situ) PMID:16602821; (TS20, immunohistochemistry) PMID:8612964
- St6gal1: (TS22, RNA in situ) PMID:14681479
- Bzw2: (TS28, knock-in reporter) PMID:24194600
- Plcxd2: (TS28, RNA in situ) PMID:16602821
- Atp1b2: (TS28, western) PMID:28373281; (TS22, RNA in situ) PMID:14681479; 1 more
- Dcdc5: (TS22, RNA in situ) PMID:16869982
- Eif4ebp1: (TS28, RNA in situ) PMID:16602821
- Zmiz2: (TS21, RNA in situ) PMID:15618518; (TS28, knock-in reporter) PMID:24194600
- Ppfia3: (TS28, immunohistochemistry) PMID:21618221; (TS28, western) PMID:21618221
- Kiz (kizuna centrosomal protein): (TS28, RNA in situ) PMID:16602821
- Gabra1: (TS28, RNA in situ) PMID:16602821
- Ednra: (TS28, knock-in reporter) PMID:24194600
- Dpyd: (TS23, RNA in situ) PMID:21267068
- Npepps: (TS22, RNA in situ) PMID:14681479
- Foxg1: (TS21, RNA in situ) PMID:15618518
- Ess2: (TS28, RNA in situ) PMID:16602821; (TS28, RT-PCR) PMID:14614146
- Brd2: (TS27, RNA in situ) PMID:15618518; (TS21, RNA in situ) PMID:15618518
- Nptx1 (neuronal pentraxin 1): (TS28, RNA in situ) PMID:16602821
- Nr2f1: (TS27, RNA in situ) PMID:15618518; (TS22, RNA in situ) PMID:8183930; 5 more
- Trpv4: (TS28, RNA in situ) PMID:16602821
- Cdc20: (TS28, knock-in reporter) PMID:24194600
- Scaf4 (SR-related CTD-associated factor 4): (TS22, RNA in situ) PMID:14681479
- Ebf2: (TS21, RNA in situ) PMID:15618518; (TS21, RNA in situ) PMID:9389446; 1 more
- Carf (calcium response factor): (TS28, knock-in reporter) PMID:24194600
- Epm2a: (TS28, RNA in situ) PMID:11355878
- Lpar6: (TS28, knock-in reporter) PMID:24194600
- Gak: (TS28, RNA in situ) PMID:16602821
- Lhx6: (TS21, RNA in situ) PMID:15618518; (TS28, RNA in situ) PMID:16602821; 1 more
- Phf3: (TS28, RNA in situ) PMID:16602821
- Stk25: (TS22, RNA in situ) PMID:14681479
- H2-Q7 (histocompatibility 2, Q region locus 7): (TS28, RT-PCR) PMID:18416856
- Ufd1 (ubiquitin recognition factor in ER-associated degradation 1): (TS28, RT-PCR) PMID:14614146; (TS28, immunohistochemistry) PMID:14614146
- Elf3: (TS28, RNA in situ) PMID:16602821
- Nck2: (TS28, RNA in situ) PMID:16602821
- Carm1: (TS27, RNA in situ) PMID:16033648; (TS28, RNA in situ) PMID:16602821
- Nek7: (TS28, knock-in reporter) PMID:24194600; (TS26, RNA in situ) PMID:11744387; 2 more
- Abcb8: (TS28, RNA in situ) PMID:16602821
- Pax4: (TS21, RNA in situ) PMID:15618518
- Lypla2: (TS22, RNA in situ) PMID:14681479
- Papola: (TS22, RNA in situ) PMID:14681479
- Tdrd7: (TS27, RNA in situ) PMID:16033648
- Uhrf1: (TS21, RNA in situ) PMID:15618518
- Akap12: (TS28, RNA in situ) PMID:16602821
- Pax1: (TS21, RNA in situ) PMID:15618518
- Drd5: (TS28, RNA in situ) PMID:16602821
- Ctnnbip1: (TS23, RNA in situ) PMID:21267068
- Zfp773: (TS21, RNA in situ) PMID:15618518
- Zhx3: (TS22, RNA in situ) PMID:14681479
- Hnrnpk: (TS27, RNA in situ) PMID:16033648
- Caln1: (TS28, RNA in situ) PMID:16602821
- Ggnbp2: (TS21, RNA in situ) PMID:15618518
- 4833439L19Rik: (TS28, RNA in situ) PMID:16602821
- Tpp1: (TS28, RNA in situ) PMID:16602821; (TS28, knock-in reporter)
- Ncoa6: (TS28, RNA in situ) PMID:16602821; (TS22, RNA in situ) PMID:14681479
- Strn (striatin, calmodulin binding protein): (TS28, RNA in situ) PMID:16602821
- Atoh7: (TS21, RNA in situ) PMID:15618518
- Clca3a2: (TS28, RT-PCR) PMID:19210762
- Slc16a6 (solute carrier family 16 (monocarboxylic acid transporters), member 6): (TS28, RNA in situ) PMID:16602821
- Actg1: (TS28, RNA in situ) PMID:16602821
- Ctsk: (TS28, RNA in situ) PMID:16602821
- Nr2f2: (TS27, RNA in situ) PMID:15618518; (TS22, RNA in situ) PMID:8183930; 4 more
- Itga3: (TS28, RNA in situ) PMID:16602821; (TS22, RNA in situ) PMID:14681479
- Adra2a: (TS28, RNA in situ) PMID:16602821
- Rab36: (TS28, knock-in reporter) PMID:24194600
- Satb2: (TS28, knock-in reporter) PMID:23144223; (TS21, RNA in situ) PMID:15618518; 1 more
- Itm2c: (TS28, RNA in situ) PMID:16602821
- Rian: (TS28, RNA in situ) PMID:16602821
- Pclo: (TS28, RNA in situ) PMID:16602821
- Ermp1: (TS28, knock-in reporter) PMID:24194600
- Rnf41: (TS21, RNA in situ) PMID:15618518
- Setbp1: (TS28, RNA in situ) PMID:16602821
- Taf1: (TS21, RNA in situ) PMID:15618518; (TS27, RNA in situ) PMID:15618518
- Avp: (TS22, RNA in situ) PMID:17953485; (TS22, RNA in situ) PMID:14681479
- Acaa2: (TS22, RNA in situ) PMID:14681479
- Toe1: (TS28, knock-in reporter) PMID:24194600
- Gabpa: (TS22, RNA in situ) PMID:14681479; (TS27, RNA in situ) PMID:15618518; 1 more
- Kctd18: (TS28, RNA in situ) PMID:16602821
- Dnaja4: (TS28, knock-in reporter) PMID:24194600
- Cited4 (Cbp/p300-interacting transactivator, with Glu/Asp-rich carboxy-terminal domain, 4): (TS21, RNA in situ) PMID:15618518; (TS28, knock-in reporter) PMID:24194600
- Ptdss1: (TS22, RNA in situ) PMID:14681479
- H1f10: (TS28, knock-in reporter) PMID:24194600; (TS24, immunohistochemistry) PMID:28766996
- Pura: (TS22, RNA in situ) PMID:14681479; (TS28, immunohistochemistry) PMID:18413649
- Heg1: (TS28, knock-in reporter) PMID:24194600
- Kcnip1: (TS28, RNA in situ) PMID:16112838; (TS28, RT-PCR) PMID:16112838
- Nfrkb: (TS22, RNA in situ) PMID:14681479
- Fuca2: (TS22, RNA in situ) PMID:14681479
- Ntrk1: (TS28, RNA in situ) PMID:16602821
- Svop (SV2 related protein): (TS22, RNA in situ) PMID:14681479; (TS28, RT-PCR) PMID:19013223
- Calm3: (TS22, RNA in situ) PMID:14681479
- Hmg20b: (TS21, RNA in situ) PMID:15618518
- Csrnp3: (TS28, RT-PCR) PMID:17433858
- Hes6: (TS23, RNA in situ) PMID:10851137; (TS21, RNA in situ) PMID:15618518; 2 more
- Ppm1e: (TS28, RNA in situ) PMID:16602821
- Mrps22: (TS28, RNA in situ) PMID:16602821
- Sgk1: (TS28, RNA in situ) PMID:15226823; (TS28, RNA in situ) PMID:11335130
- Cdc45: (TS28, RT-PCR) PMID:14614146; (TS28, immunohistochemistry) PMID:14614146; 1 more
- Ppp1r35: (TS28, knock-in reporter) PMID:24194600
- Stx4a: (TS28, RNA in situ) PMID:16602821
- Ckb: (TS22, RNA in situ) PMID:14681479; (TS28, RNA in situ) PMID:16602821
- Cort (cortistatin): (TS28, RNA in situ) PMID:16602821
- Smad6: (TS28, RNA in situ) PMID:16602821
- Ptms: (TS28, knock-in reporter) PMID:24194600
- Atp1b3: (TS28, RNA in situ) PMID:16602821
- Wnt6: (TS22, RNA in situ) PMID:14681479; (TS23, RNA in situ) PMID:21267068
- Epha7: (TS22, RNA in situ) PMID:24036135; (TS22, RNA in situ) PMID:14681479; 13 more
- Htr5a: (TS28, RNA in situ) PMID:16602821
- Rars1: (TS22, RNA in situ) PMID:14681479
- Galk2: (TS22, RNA in situ) PMID:14681479
- Fh1: (TS22, RNA in situ) PMID:14681479
- Foxa3: (TS28, RNA in situ) PMID:16602821
- Thnsl1: (TS28, RNA in situ) PMID:16602821
- Sh3gl2: (TS28, RNA in situ) PMID:10816441
- Dok4: (TS28, RNA in situ) PMID:16602821
- Otx1: (TS22, RNA in situ) PMID:17953485; (TS22, RNA in situ) PMID:14681479; 3 more
- Ccm2: (TS22, RNA in situ) PMID:16455310; (TS28, RNA in situ) PMID:16455310
- Ago3: (TS27, RNA in situ) PMID:16033648
- Map2k3: (TS22, RNA in situ) PMID:14681479
- Syne1: (TS22, RNA in situ) PMID:14681479
- Sbk1: (TS22, RNA in situ) PMID:14681479
- Spire1 (spire type actin nucleation factor 1): (TS28, RNA in situ) PMID:20723621
- Nrg1: (TS26, RNA in situ) PMID:9342050
- Fktn (fukutin): (TS28, RNA in situ) PMID:16602821; (TS23, RNA in situ) PMID:12408965; 1 more
- Alms1: (TS28, RNA in situ) PMID:16602821
- Dok5: (TS28, RNA in situ) PMID:16602821
- Fyco1: (TS28, RNA in situ) PMID:16602821
- Rnf13: (TS28, knock-in reporter) PMID:24194600
- Nr1h2 (nuclear receptor subfamily 1, group H, member 2): (TS21, RNA in situ) PMID:15618518
- Atr: (TS28, RNA in situ) PMID:16602821; (TS28, knock-in reporter) PMID:24194600
- Rbms2: (TS27, RNA in situ) PMID:16033648
- Nme6: (TS28, knock-in reporter) PMID:24194600
- Clcn1: (TS28, RNA in situ) PMID:16602821
- Gng7: (TS28, RNA in situ) PMID:16602821
- Cdc73: (TS28, RNA in situ) PMID:16602821
- Rfxank: (TS28, RNA in situ) PMID:16602821
- Notch1: (TS20, RNA in situ) PMID:8217843
- Hs3st4 (heparan sulfate (glucosamine) 3-O-sulfotransferase 4): (TS22, RNA in situ) PMID:14681479
- Mtus2: (TS23, RNA in situ) PMID:21267068
- Nr3c1: (TS28, RNA in situ) PMID:16602821
- Chtf18: (TS28, knock-in reporter) PMID:24194600
- Nuf2: (TS22, RNA in situ) PMID:14681479
- Gusb: (TS22, RNA in situ) PMID:14681479
- Cacng1: (TS28, RNA in situ) PMID:16602821
- Lrrtm3: (TS26, RT-PCR) PMID:17098871; (TS28, RT-PCR) PMID:17098871; 1 more
- Mtmr6: (TS22, RNA in situ) PMID:14681479
- Slc39a12: (TS22, RNA in situ) PMID:14681479
- Habp4: (TS28, RNA in situ) PMID:16602821
- Nars1: (TS22, RNA in situ) PMID:14681479
- Elk1: (TS22, RNA in situ) PMID:14681479
- Cers5: (TS28, knock-in reporter) PMID:24194600
- Ppox: (TS22, RNA in situ) PMID:14681479
- Gal: (TS28, RNA in situ) PMID:16602821
- Eef1b2: (TS28, RNA in situ) PMID:16602821; (TS28, RT-PCR) PMID:24589776
- Aff4: (TS22, RNA in situ) PMID:14681479
- Ca2: (TS22, RNA in situ) PMID:14681479
- Nudt21: (TS28, RNA in situ) PMID:16602821; (TS27, RNA in situ) PMID:16033648; 1 more
- Cacng3: (TS28, RNA in situ) PMID:16602821
- Ctnnb1: (TS23, RNA in situ) PMID:22360971; (TS23, RNA in situ) PMID:21267068; 2 more
- A1cf: (TS27, RNA in situ) PMID:16033648
- Kcnj15: (TS22, RNA in situ) PMID:14681479
- Mthfd2: (TS22, RNA in situ) PMID:14681479
- Pprc1: (TS27, RNA in situ) PMID:16033648
- Six6: (TS28, RT-PCR) PMID:15973738; (TS25, RNA in situ) PMID:15973738; 2 more
- Nudt5: (TS22, RNA in situ) PMID:14681479
- Lrp1: (TS28, knock-in reporter) PMID:24194600
- Atg16l1: (TS28, RNA in situ) PMID:16602821
- Cln5 (ceroid-lipofuscinosis, neuronal 5): (TS28, RNA in situ) PMID:16602821
- Btbd17: (TS28, RNA in situ) PMID:16602821
- Gabrg1: (TS28, RNA in situ) PMID:16602821
- Ackr3: (TS28, RNA in situ) PMID:16602821
- Rbm14: (TS27, RNA in situ) PMID:16033648
- Disc1: (TS26, RNA in situ) PMID:14960334; (TS27, RNA in situ) PMID:14960334
- Nrcam (neuronal cell adhesion molecule): (TS22, immunohistochemistry) PMID:11329126; (TS22, RNA in situ) PMID:14681479; 1 more
- Hsd3b1: (TS22, RNA in situ) PMID:14681479
- Tbx5: (TS21, RNA in situ) PMID:15618518; (TS27, RNA in situ) PMID:15618518
- Slco5a1: (TS23, RNA in situ) PMID:21267068
- Insm1 (insulinoma-associated 1): (TS22, RNA in situ) PMID:14681479
- Sgpl1: (TS22, RNA in situ) PMID:14681479
- Tfdp1: (TS21, RNA in situ) PMID:15618518
- Pdpn: (TS28, RNA in situ) PMID:16602821
- Brpf1: (TS20, knock-in reporter) PMID:24646517; (TS27, RNA in situ) PMID:15618518; 1 more
- Map2k1: (TS22, RNA in situ) PMID:14681479
- Txnip: (TS22, RNA in situ) PMID:14681479
- Mlst8: (TS28, RNA in situ) PMID:16602821
- Ache: (TS22, RNA in situ) PMID:14681479
- Unc5b (unc-5 netrin receptor B): (TS23, RNA in situ) PMID:21673655; (TS28, RNA in situ) PMID:23457482
- Ccl26: (TS28, knock-in reporter) PMID:24194600
- Rax: (TS21, RNA in situ) PMID:15618518
- Steap2 (six transmembrane epithelial antigen of prostate 2): (TS28, knock-in reporter) PMID:24194600
- Jarid2: (TS22, RNA in situ) PMID:14681479
- Lrrc3: (TS22, RNA in situ) PMID:14681479
- Pax6: (TS20, RNA in situ) PMID:9367432; (TS20, RNA in situ) PMID:8951061; 28 more
- Prr12: (TS28, RNA in situ) PMID:16602821
- Paox (polyamine oxidase (exo-N4-amino)): (TS28, RNA in situ) PMID:16602821
- Slc26a7: (TS22, RNA in situ) PMID:14681479; (TS23, RNA in situ) PMID:21267068
- Gmppb (GDP-mannose pyrophosphorylase B): (TS22, RNA in situ) PMID:14681479
- Bmx: (TS28, RNA in situ) PMID:16602821
- Cdkn2b: (TS28, RNA in situ) PMID:16602821
- Sox4: (TS27, RNA in situ) PMID:15618518; (TS24, RNA in situ) PMID:10925158; 3 more
- Rbm10: (TS27, RNA in situ) PMID:16033648
- Anpep: (TS22, RNA in situ) PMID:14681479
- En1 (engrailed 1): (TS28, RNA in situ) PMID:16602821
- Prc1: (TS22, RNA in situ) PMID:14681479
- Dtnbp1: (TS28, RNA in situ) PMID:16602821
- Sema4f: (TS22, RNA in situ) PMID:21945643; (TS24, RNA in situ) PMID:21945643
- Hoxd4: (TS21, RNA in situ) PMID:15618518
- Oasl2: (TS28, RNA in situ) PMID:16602821
- Dhx29 (DExH-box helicase 29): (TS28, knock-in reporter) PMID:24194600
- Kera: (TS28, RNA in situ) PMID:16602821
- Cdkl5 (cyclin dependent kinase like 5): (TS28, western) PMID:18701457
- Efnb3: (TS28, RNA in situ) PMID:16602821; (TS28, northern) PMID:8808709; 3 more
- Tesc: (TS23, RNA in situ) PMID:21267068
- Syt11: (TS22, RNA in situ) PMID:14681479
- Plekha3: (TS28, knock-in reporter) PMID:24194600
- Cenpf: (TS22, RNA in situ) PMID:14681479
- Tle5: (TS22, RNA in situ) PMID:14681479; (TS23, RNA in situ) PMID:21267068
- Slitrk1: (TS25, RNA in situ) PMID:14550773; (TS28, western) PMID:18794888
- Cdc42ep4: (TS28, RNA in situ) PMID:16602821
- Syt10: (TS22, RNA in situ) PMID:14681479
- Colgalt2 (collagen beta(1-O)galactosyltransferase 2): (TS28, RNA in situ) PMID:16602821
- Hs2st1: (TS22, knock-in reporter) PMID:14654220
- Ezr: (TS22, RNA in situ) PMID:14681479
- Neil3: (TS28, RT-PCR) PMID:19426544; (TS26, RT-PCR) PMID:19426544
- Cxcl13 (C-X-C motif chemokine ligand 13): (TS28, RNA in situ) PMID:16602821
- Sat1: (TS22, RNA in situ) PMID:14681479
- Sox17: (TS28, RNA in situ) PMID:16602821
- Cdh8: (TS22, RNA in situ) PMID:17953485; (TS22, RNA in situ) PMID:14681479; 5 more
- Suv39h1: (TS28, RNA in situ) PMID:16602821
- Ghrhr: (TS28, knock-in reporter) PMID:24194600
- Jup: (TS28, knock-in reporter) PMID:24194600
- Grk3: (TS28, RNA in situ) PMID:16602821
- Dlx5 (distal-less homeobox 5): (TS22, RNA in situ) PMID:14681479; (TS27, RNA in situ) PMID:15618518; 3 more
- A330009N23Rik: (TS28, RNA in situ) PMID:16602821
- Mycn: (TS28, RNA in situ) PMID:16602821
- Chrna3: (TS28, RNA in situ) PMID:16602821
- Smarcd1: (TS27, RNA in situ) PMID:15618518; (TS21, RNA in situ) PMID:15618518
- Rimklb: (TS28, knock-in reporter) PMID:24194600
- Ssbp3: (TS28, RNA in situ) PMID:16602821
- Adra1b: (TS28, RNA in situ) PMID:16602821
- Tspo: (TS28, RNA in situ) PMID:16602821
- Sertad4b: (TS22, RNA in situ) PMID:14681479
- Pax5: (TS27, RNA in situ) PMID:15618518
- Ocln: (TS22, RNA in situ) PMID:14681479
- Cnmd: (TS28, RNA in situ) PMID:16602821
- Kcnj6: (TS28, RNA in situ) PMID:9721208; (TS28, northern) PMID:9721208; 2 more
- Shc3: (TS28, western) PMID:15716419; (TS28, RNA in situ) PMID:15716419
- Bmpr1b: (TS28, RNA in situ) PMID:16602821; (TS20, RNA in situ) PMID:7750489
- Kcnh3 (potassium voltage-gated channel, subfamily H (eag-related), member 3): (TS28, knock-in reporter) PMID:24194600
- Reln: (TS25, RNA in situ) PMID:9182958; (TS27, RNA in situ) PMID:9182958; 5 more
- Brdt: (TS28, RNA in situ) PMID:16602821
- Phb2 (prohibitin 2): (TS22, RNA in situ) PMID:14681479
- Qtrt1: (TS22, RNA in situ) PMID:14681479
- Rps6 (ribosomal protein S6): (TS28, immunohistochemistry) PMID:32457579
- Fgf14: (TS22, RNA in situ) PMID:14681479; (TS22, RNA in situ) PMID:16123981; 2 more
- Cend1 (cell cycle exit and neuronal differentiation 1): (TS20, immunohistochemistry) PMID:16949349
- Klf15: (TS21, RNA in situ) PMID:15618518
- 9630010G10Rik: (TS28, RNA in situ) PMID:16602821
- Epyc: (TS28, RNA in situ) PMID:16602821
- Crxos: (TS28, RNA in situ) PMID:16602821
- Grsf1: (TS27, RNA in situ) PMID:16033648
- Atg5: (TS28, RNA in situ) PMID:16602821
- Rbm5: (TS27, RNA in situ) PMID:16033648
- Itgb1: (TS28, RNA in situ) PMID:16602821
- Ube3a: (TS28, RNA in situ) PMID:16602821
- Gnaq: (TS28, RNA in situ) PMID:16602821
- Prox1: (TS20, RNA in situ) PMID:7908825; (TS21, RNA in situ) PMID:15618518; 9 more
- Armcx2: (TS28, RNA in situ) PMID:22569362
- H2-Q2: (TS28, RT-PCR) PMID:18416856
- Ctnnd1: (TS28, RNA in situ) PMID:16602821
- Samd3: (TS22, RNA in situ) PMID:14681479; (TS22, RNA in situ) PMID:17953485
- Pdlim4: (TS27, RNA in situ) PMID:15618518; (TS21, RNA in situ) PMID:15618518
- Tbx4: (TS27, RNA in situ) PMID:15618518
- Aurkaip1: (TS22, RNA in situ) PMID:14681479
- Tmem50b: (TS22, RNA in situ) PMID:14681479
- Pkd1: (TS28, RNA in situ) PMID:16602821
- Ciao1: (TS21, RNA in situ) PMID:15618518
- Prrx1: (TS21, RNA in situ) PMID:15618518
- H2-D1: (TS28, RT-PCR) PMID:18416856
- Eif3a: (TS28, RNA in situ) PMID:16602821
- Mdh2: (TS22, RNA in situ) PMID:14681479
- Pitpnc1: (TS28, RNA in situ) PMID:16602821; (TS28, RNA in situ) PMID:12562526; 1 more
- Lrig3: (TS28, RNA in situ) PMID:16602821
- Ptprm: (TS28, RNA in situ) PMID:9510027; (TS20, RNA in situ) PMID:9510027; 2 more
- Baz2a: (TS28, RNA in situ) PMID:16602821; (TS27, RNA in situ) PMID:15618518; 1 more
- Smc2: (TS22, RNA in situ) PMID:14681479
- Kmt2d: (TS22, RNA in situ) PMID:14681479
- Barhl2: (TS21, RNA in situ) PMID:27887593; (TS22, RNA in situ) PMID:14681479; 3 more
- Tra2b: (TS27, RNA in situ) PMID:16033648
- Rnpepl1: (TS28, RNA in situ) PMID:16602821
- Rps6ka3: (TS28, RNA in situ) PMID:16602821
- Nxf7: (TS27, RNA in situ) PMID:16033648
- Cds1: (TS22, RNA in situ) PMID:14681479
- Kif3a: (TS28, western) PMID:9115736
- E2f6: (TS22, RNA in situ) PMID:14681479; (TS28, RT-PCR) PMID:14614146
- Tcf7l1: (TS23, RNA in situ) PMID:21267068; (TS21, RNA in situ) PMID:15618518; 1 more

Structure: thalamus
Identifier: EMAPA:17540
Parent terms: part of diencephalon
Child terms with annotated genes: thalamus mantle layer (298); thalamus marginal layer (3); thalamus ventricular layer (229); interthalamic adhesion (1); dorsal thalamus (273); thalamic nucleus (237); thalamus vascular element (1); thalamus subventricular zone (2)
